# hemosiderosis

Organism: Mus musculus (genes given as human orthologs)
Source: Harmonizome dataset MPO Gene-Phenotype Associations
Set type: phenotype
Association: gene-phenotype associations from phenotyping studies of knockout mice
Measurement: association by various assays depending on phenotype

An iron metabolism disease that has_material_basis_in an accumulation of hemosiderin, an iron-storage complex, resulting in iron overload. (Human Disease Ontology, DOID_12119)

Genes (11):
- ANK1 (ankyrin 1)
- CBS (cystathionine beta-synthase)
- CEBPB (CCAAT enhancer binding protein beta)
- EPO (erythropoietin)
- FOXP3 (forkhead box P3)
- HAMP (hepcidin antimicrobial peptide)
- PICALM (phosphatidylinositol binding clathrin assembly protein)
- PKLR (pyruvate kinase L/R)
- PRDX2 (peroxiredoxin 2)
- SPTA1 (spectrin alpha, erythrocytic 1)
- TK1 (thymidine kinase 1)

Link: http://www.informatics.jax.org/searches/Phat.cgi?id=MP:0005639
